# increased centromeric inner repeat transcript level

Organism: Schizosaccharomyces pombe
Source: PomBase single-locus phenotype annotations

A cell phenotype observed in the vegetative growth phase of the life cycle in which RNAs transcribed from the centromere inner repeat region are present at greater levels than normal.

Genes whose perturbation gives this phenotype (1):
- nup132 (nucleoporin, WD repeat Nup132): nup132delta (deletion, quantitative PCR) PMID:37970674

Identifier: FYPO:0008176
Parent terms: is a increased centromeric transcript level
